MHC CLASS II PROTEIN COMPLEX
Homo sapiens, Enrichr library COMPARTMENTS Curated 2025

Set type: proteins located in a subcellular compartment
Resource: https://compartments.jensenlab.org/Search

Genes (14):
HLA-DQA1 CD74 HLA-DPA1 HLA-DRA HLA-DMA HLA-DOA HLA-DQB2 HLA-DOB HLA-DMB HLA-DRB5 HLA-DRB1 HLA-DRB3 B2M HLA-DQA2
